Pathway: Deubiquitination
Species: Rattus norvegicus
Database: Reactome, Enrichment Map gene sets
Identifier: 10185719
Note: members projected from human orthologs

Genes (224):
Kat2b, Foxk1, Hcfc1, Psma3, Otud3, Psma4, Stambp, Wdr20, H2ac10, H2ac4, Vdac1, Ep300, Brca1, Prkn, Usp34, Ripk1, Usp37, Birc2, Birc3, Psmb7, Usp18, Usp15, Tnks, Ino80e, Fkbp8,
Usp11, Ubb, Usp12, Siah2, Psmc5, Usp8, Adrb2, Ar, Usp2, Mysm1, Psma6, Otud7a, Cdc25a, Hgs, Psmd13, Babam1, Ino80c, Usp19, Ubbl1, Smad2, H2aj, Usp47, Usp30, Becn1, Usp48,
Vdac2, Rps27a, Arrb2, Ino80, Tfpt, Psmb1, Asxl2, Ubc, Traf6, Mat2b, Nedd8, Clspn, Usp4, Actl6a, Vcpip1, Smad3, H2ac18, Psmc4, Babam2, Tnip2, Ddb2, Bap1, Mbd5, Nod1, Psmb2,
Psma5, Tomm70, Ccp110, Nod2, Gata3, Otub1, Usp22, Usp17l, Mul1, Traf3, Uchl5, Cdk1, Psmc1, Usp24, Stam, Brcc3, Stam2, Nfrkb, Ptrh2, Hif1a, Zranb1, Mcrs1, Usp44, Psmd11, Tnip1,
Usp21, Asxl1, Psma7, Snx3, Psmb6, Suds3, Pten, Rnf128, Rhoa, Actr5, Ripk2, Foxk2, Rnf146, Ufd1, Atxn3, Uchl3, Polb, Usp42, Usp26, Ino80b, Psmd2, Tnks2, ENSRNOG00000064803, Nfkbia, Smurf2,
Vdac3, Ccna2, Trrap, Usp13, Tomm20, Psmc3, Psmb3, Mbd6, Psmd1, Bard1, Kat2a, Usp3, Ube2d1, Usp16, ENSRNOG00000062927, Tnfaip3, Psmb6l1, Psmc2, Usp10, Foxo4, Usp7, Cdc20, Tada3, Tgfbr1, Rad23b,
Usp25, Abraxas2, Stambpl1, Wdr48, Vcp, Rig1, Ino80d, Cftr, Otud7b, Ifih1, Usp29, Psmb4, Tab1, Psmd7, Ide, Psmb5, Map3k7, Usp28, Psmd12, Uimc1, Psmd14, Josd1, Arrb1, Psmd8, H2ac25,
Tada2b, Actb, LOC147996909, Rnf123, Yy1, Keap1, Psmc6, Esr1, Axin1, Senp8, Rad23a, Skp2, Kdm1b, Mdm4, Psma2, Smad1, Mdm2, Ccna1, Adrm1, Usp14, Il33, Josd2, Usp20, Ikbkg, Usp17l8,
Myc, Psmd3, Abraxas1, Apc, Tp53, Actr8, Ogt, Smad7, Cyld, Taf10, Psmd6, Usp33, Traf2, Axin2, Nlrp3, Rce1, Psma1, Ruvbl1, Atxn7, Otub2, Yod1, Usp5, Uchl1, Taf9b
